Transcription factor: ZNF540 (zinc finger protein 540)
Species: Homo sapiens
Database: ChEA3 tissue library, circulatory
Content: genes co-expressed with the factor in samples of this tissue

Co-expressed genes (300):
TOGARAM2, GPLD1, ZNF662, CYP3A5, ZNF660, PPM1K, RP11-10O17.1, RSKR, GSTO2, CA5A, ABHD18, ANKS4B, NCAM1, GIPR, GANC, CEP43, TCEANC, ZNF493, ILDR2, PGBD4, RP11-111M22.2, WDR31, ST6GAL2, CHST12, MDM4,
ZNF891, ZBTB8B, C12orf60, AMY2B, ACVR2B, TRIM72, RP11-762H8.2, AP003068.18, SEPTIN14, LRRC74B, OPRD1, AC000367.1, EML6, NPFFR1, HYKK, ZNF665, ZFAND4, ZNF527, RP5-1198O20.5, MYO18A, RP11-313E19.1, AC007040.11, GPM6B, ZNF713, FSD2,
NANOG, METTL21A, CDKL1, ACSF3, ST8SIA1, ATP1B2, ERBB3, TRMT9B, HOGA1, ZNF385C, C3orf70, ZNF345, ZNF333, PCDHGA8, SPATA17, FBXO48, CYP1A2, PIAS2, ZNF674, PXYLP1, ZNF121, CAMK2B, RP11-231P20.2, ASB18, DENND2C,
FOXL2NB, VDAC1P8, SUZ12P1, MCF2L2, NUBPL, ALG14, CHDH, SDK2, TNRC6B, ZNF773, TSPAN19, CARF, NCOA1, NCMAP, CFAP68, TFAP4, FAM186A, PHACTR3, ZNF835, ZNF268, UQCRHL, RP11-307A17.2, GTF2IRD2, SMYD4, LGI1,
ZNF273, SEC14L6, ANKS1B, RP11-286N22.8, RP11-484L7.1, CCDC158, PHACTR1, TTYH1, MEFV, PLA2G4D, CRPPA, KIR3DX1, LRRC19, ZNF826P, GCNT3, ANK3, MYO15A, RC3H1, ZNF382, DMAC2L, SNRPCP17, ARIH1, BCORP1, L3MBTL4, PIEZO1P2,
GDAP2, MARVELD3, ESR2, RO60, MASP2, ZNF568, PCDHGB8P, TSLIG3C, KLHDC1, SAG, BACH2, ZNF566, ETFBKMT, FAM227A, RIC3, ONECUT3, PROM1, PATJ, ASB15, ECT2L, HSPBAP1, MOGAT3, UPB1, NAALADL2, NABP1,
CHST5, KLHL33, CROCCP3, RNASEH2B, IGHV1-17, IGHV3-22, IGKV1D-35, IGKV2-18, MTCO1P44, AC010287.1, PTAFR, FBXL20, MACC1, ZBTB8A, KCNJ14, C1orf167, SRARP, NOVA1, CFAP251, KCNA7, DR1, DUSP19, SRGAP1, TMC4, DPY19L1P1,
PRDM7, PCDHB1, IBA57, RHD, CYP4F8, HLA-DQA1, SCIN, EFCAB11, ZNF383, PLA2G2D, RNF157, AC002429.5, MTR, SLC36A2, ZNF284, TMEM68, THRB, SEC14L5, ZNF208, CNR2, SLC25A45, RP11-51E20.1, MARVELD2, FBXO27, LUZP2,
CA13, CTD-2521M24.4, CTC-281F24.3, ADGRD2, FRRS1L, CDC20B, NUGGC, IZUMO1, VWA5B1, TMEM266, ZNF462, EFNA5, ME2, TMEM33, LPAR3, ZNF844, SOX11, ZBP1, CATSPER2, ZNG1C, TMEM144, BCL11A, PTGES3L, TRAV8-7, CA5B,
HSFY7P, HSFY8P, TRIM13, IGHV3OR16-9, GPR157, KRTAP11-1, TRAPPC2, FBXL17, SLC4A5, PLEKHS1, IQCN, SLC24A4, SFXN2, PTCHD1, XPNPEP3, RYR3, TLR10, KLRK1, SLX4IP, GOLGA8R, ATXN3, RP11-60E8.3, STPG1, SLC35E3, RAB12,
CHRNA7, ZNF234, SKIDA1, CAMK1D, GAN, SH2D3A, RIC8B, GON4L, ANKRD22, SLC14A2, ZNF66, ZNF677, WFDC1, LYPD5, ACTR3C, KCNG4, PER2, XRRA1, PIGM, MRLN, AKAP5, RPSAP36, AVIL, FAM221A, CEPT1,
DDX25, PAN3, CTC-479C5.12, AP4S1, ABHD1, CCR4, CSMD3, SLC35F1, MTHFD2P1, RFTN2, A1BG, CA6, RASSF6, KLLN, ARHGEF26, SCN2B, BUD31P1, RP11-617J18.1, SFI1, ASB3, ZNF396, MARCHF6, MEIOC, FGF12, EXOSC6
